Gene list: regulation of ubiquitin-protein transferase activity (GO:0051438)
Species: Caenorhabditis elegans
Database: WormEnrichr library GO Biological Process AutoRIF Predicted zscore
Set type: genes predicted for the term from their co-expression with genes already linked to it

Genes (200):
afd-1, ags-3, aho-3, alg-2, arrd-4, asd-1, atf-6, atg-18, bath-43, bath-9, baz-2, bet-1, bet-2, C05D9.7, C05E11.3, C06A5.3, C06A6.2, C06B8.7, C09E7.4, C16H3.3, C33A11.2, C52B9.8, C56E6.2, cam-1, cash-1,
cbp-1, cdc-14, cdc-25.2, cdh-4, cdl-1, ced-4, ceh-20, ceh-38, ceh-44, ceh-58, ceh-86, cey-1, cfz-2, chd-3, chd-7, chdp-1, citk-1, cks-1, cls-3, cnt-2, coh-1, csk-1, cst-1, daf-1, daf-19,
ddr-2, dip-2, dpff-1, dpy-21, dpy-22, dpy-27, dsh-1, ebax-1, EEED8.15, efn-4, egl-26, egl-27, ekl-4, elt-1, epc-1, epg-7, epn-1, exc-4, eya-1, F12F6.1, F13C5.2, F14B4.1, F20C5.6, F31A3.5, F33E2.5,
F36D4.5, F46H5.4, F48F7.6, F52D10.2, F52G3.1, F53B3.5, F59C12.3, fbxc-51, flcn-1, fox-1, gei-4, gldi-4, goa-1, grdn-1, grk-1, hel-1, hmg-1.2, hmp-1, hmr-1, hpk-1, hrpa-1, hsf-1, hst-6, htz-1, igcm-3,
ing-3, inx-3, jhdm-1, jmjd-2, K04B12.2, K04G7.1, K09F5.6, K10C3.4, kal-1, lag-1, lat-1, ldb-1, let-19, let-418, let-502, let-526, let-607, lgg-2, lgl-1, lin-26, lin-66, lsy-12, lsy-2, lsy-22, mab-20,
magi-1, mbk-2, mec-8, mel-11, mig-2, mig-38, mix-1, miz-1, mrg-1, mtm-3, ncx-3, nfyb-1, nhr-20, nlr-1, noca-1, nra-3, nrd-1, nyn-2, panl-3, pbrm-1, peli-1, pha-4, pig-1, pkn-1, pqn-21,
R05F9.9, R09F10.3, rbr-2, rig-4, rin-1, rnp-1, sam-4, sax-3, sdn-1, set-16, set-19, set-20, skr-21, snx-27, sop-2, sor-1, spat-3, spc-1, sup-17, sur-2, swan-2, swsn-1, swsn-4, swsn-7, syd-2,
T09B4.5, T10D4.6, T23F11.4, T26C12.3, tam-1, ten-1, tol-1, top-1, tres-1, unc-40, unc-61, unc-71, unc-84, vab-1, W05H9.2, wdr-20, wnk-1, wrm-1, xpo-1, Y119C1B.10, Y42H9AR.4, Y49A10A.2, zfp-1, ZK484.3, ZK829.9
